Organism: Mus musculus
Source: Enrichr library MGI Mammalian Phenotype Level 4 2024
Set type: genes associated with a phenotype
Resource: http://www.informatics.jax.org/

Genes (12):
Foxo1 Grb2 Med12 Prdm1 Efnb2 Med23 Aldh1a2 Elp1 Hif1a Mib1 Fgfr1 Tbx1

Gene list: Absent Second Pharyngeal Arch MP:0006345
